Organism: Homo sapiens
Source: Harmonizome dataset TargetScan Predicted Nonconserved microRNA Targets
Set type: microRNA
Association: target gene-microRNA associations predicted using nonconserved miRNA seed sequences
Measurement: association by computational motif search

Genes (580):
RAB8A, TAX1BP1, DSCR4, URI1, NSD2, CD200R1, CA6, RBMS3, PFDN4, HTR2C, CTCF, SNX14, ME1, TOP2B, ZNF169, MIER1, KIN, ZFR2, FZD1, GDF15, NRBP2, CHCHD6, TADA2B, ZSCAN18, FAM86C1P,
RPL39, FAM86B1, ADD3, SAYSD1, MFAP5, INPP5F, PHOX2B, DIAPH2, ADAM10, LAMA4, BKGD, PKD1L1, PLXDC1, RECK, TCEA3, SLC24A2, DIXDC1, ETNK1, FAM221A, ZFAT, UBQLN4, TRAM2, SPTSSA, SLC47A1, GGCT,
MGARP, ZSCAN26, DENND4C, SNRPE, GPR52, STEAP2, CISD1, MCTP2, SLC25A21, GANC, EEF2KMT, CHCHD7, SLIT3, SOBP, MSL1, BBX, WARS2, IFT70A, ARHGEF10, ABHD13, MRGPRX2, RILPL1, USP6, PLEKHA1, FARP1,
MCL1, EFR3A, FUT1, ARNT, RAPGEF1, SCML1, ACVRL1, MTHFS, L3MBTL3, VIPR1, TMEM259, ST20-MTHFS, ABHD17B, POLE, ERLIN1, TNFSF8, MCM6, TRABD, CNNM4, VPS37B, AIMP1, TMEM218, AREL1, PKD1, SCCPDH,
FAM131A, MIEN1, ZFP28, EXPH5, SERPINA6, ZDHHC16, CCDC13, TXLNA, SET, AGO4, CBLN4, HRH1, WNT8B, TRIM68, PM20D2, PRKAA2, SEC24B, ARFGEF3, IL33R, SSH1, GEMIN8, ARHGEF18, SENP1, GNB1, ANXA4,
SPECC1, REEP5, CDC14A, TACC3, ZNF691, PLA2G4D, IL17A, KRT74, TAFA2, LSS, LINC02908, MTCL1, KLLN, RAD51, FTSJ3, ARL6IP1, SNCB, HCRTR1, CEACAM5, ADRB3, ADGRE1, MPEG1, SYT12, IL11RA, PFKM,
PLEKHG1, ACTN2, PSMD13, NEIL3, HLF, CALB1, KLF11, ZZZ3, UBXN2A, KCNK6, GOSR2, KRTAP24-1, ASPH, MAPK6, SH3BGRL2, ZNF493, NLRC3, RNMT, IER3, KRT38, RAD21, DPY19L3, SLC25A26, SMIM19, PMP22,
PPP1CC, IL17F, RPP14, GAD1, MTPN, AP5B1, ZNF24, LRP12, FAM161B, PCDH11X, RNASEH2C, SIN3A, SLC39A7, LMAN1, PPP1R12A, MTHFD2, FBXW2, P2RX1, MARF1, A4GNT, RAB3GAP2, KIF21A, YRDC, NIPAL4, PROSER3,
NIPSNAP3A, SWT1, NEDD9, MYADM, STAT5B, ANGEL2, CACNG2, PCDH11Y, SLC19A2, CARMIL1, CCDC127, DEUP1, WTAP, NALCN, RGPD1, RGPD2, POLR3GL, XDH, ZNF202, KRT76, HIBCH, EBAG9, SLFN12, AFDN, TMEM97,
CHST7, ZNF280C, WASL, CXCL5, NAV3, TDP1, ASAH1, EXD1, HHIP, MTG2, WFIKKN2, MLXIPL, FAM204A, HSF2, CKMT2, MSL3, PKIB, KYAT1, APAF1, DNAJC16, EPS8, PDE5A, SLC39A6, OR9Q1, THBS2,
SLC4A8, SIGMAR1, RALB, NAP1L4, MORC4, CLDN14, METTL9, VEGFC, CXCL11, TACC1, INTS9, UGDH, CEP135, GTF3C2, GPR107, STX18, PMM2, UCHL1, SNN, WBP4, SLC17A6, KIF17, PEX13, EML4, RBM14,
PPDPFL, LIMK2, NCCRP1, PWWP3B, TXNDC5, NEK2, RFXAP, PLEKHA5, PITPNB, UHMK1, SMIM17, APC2, STRAP, BCL9L, ST3GAL6, C7orf25, FAT1, REV3L, ZNF549, ARFRP1, RHPN1, CNPY1, ATP9A, IGFL1, NRAS,
VPS18, PPP1R14D, TMEM107, WDR47, MAX, PCCB, ARHGAP20, FBXO34, PCDH8, YAF2, LRRC8C, TSC22D1, PDE3B, MNS1, PPFIA1, RIPK4, HMGA2, SKA3, SDK2, EPDR1, UBR2, SEMA4F, LAMP2, NICN1, ZNF385C,
PGM5, POU4F2, KIAA1614, DDX31, MRPS2, CEACAM7, RALGAPB, DGAT1, CLCA2, TAF11, ARID1B, GCSAML, MYCBP, TFAP2E, ZNF248, CDKN2B, URGCP, ARSA, SLC25A48, OLIG3, PAPOLG, IFNGR2, TLX1, CEACAM8, DOK6,
NSUN6, EDA2R, FOXD2, ZNF449, FAM199X, KIF14, RB1, PLXNA3, FYTTD1, STK38L, RABGAP1L, CCNJL, STX6, CAPN1, ZNF75D, HADH, MTMR8, TENT5A, SPAG8, PPP1R16B, SLC4A5, IL23R, POLE4, ACLY, PRDM15,
OPRM1, MIMS2, ZNF319, SIK2, PDZD9, LRRTM4, OAS1, PCDHB7, RIOK3, CCDC77, MRPL17, EMID1, THY1, STAMBP, ATP13A4, EDN1, NCBP3, FSTL5, ZSCAN20, INAVA, FTSJ1, TPD52L1, WDR17, STARD7, ARL14,
C8orf34, RASGEF1A, TCAIM, ALG10B, STYXL2, LZTFL1, ARMC6, ATP11AUN, TIPRL, KCNJ5-AS1, RHOJ, TMCC1, RIT1, PFKP, MAPKAP1, RPAIN, CCDC15, FERMT2, RNF170, BRD10, TEX2, TMEM165, PLCB1, CHSY3, SLK,
TNPO2, SFRP1, IRF4, WNT10A, ZC3H6, SLC12A7, USP6NL, MAGEE1, NR3C2, UBR3, MCF2, NOL6, LINC01600, GRK3, RPA1, LINC02909, PRKAR1A, SNX16, STN1, MYO3B, DAPP1, N4BP2, NMNAT3, CA13, INPP5B,
HS3ST5, TLL2, CCNC, KLF2, ZBTB11, GOLT1B, NR2C2, KLHL24, KCNMB3, C2CD2, PNISR, TLR6, PRKX, AFTPH, ZNF664-RFLNA, PPIA, AKAP19, CBFB, P2RX7, RPL23A, CENPO, HLA-E, ZNF263, EYA3, C10orf90,
SEC14L2, CELF4, CWF19L2, PMPCA, STK10, RFLNA, GCH1, ANXA6, LILRA2, ZDHHC9, PDLIM3, TRPM2, SLC2A5, EDN2, MAPK8IP1, PHF19, VPS13B, HLA-DPA1, CYP19A1, B4GALT2, GPRASP1, ST18, MTHFR, GCNT2, ZNF480,
RIOK1, UACA, PLEKHH1, TNPO3, WNT5B, PRRX1, METTL14, EEF1AKMT2, AGR2, GPM6B, SNAP91, CCND1, SLC24A3, CRTC3, ATP8A2, MAB21L1, ZDHHC18, HSD3B7, B3GLCT, ATP6AP1, ATP6V0D2, PIK3CD, CASD1, MAOA, IRF1,
C6orf132, ELK4, XBP1, SGO2, SLC28A3, DESI1, SARS1, WDR72, ARHGEF3, KLK13, EVL, LETM2, STS, GAN, CHMP4C, ANGEL1, DDX46, MAPK9, MECP2, SYS1, ZCRB1, MEGF11, CHM, BAMBI, EOLA1,
KCNK15, CCDC25, ADISSP, CHP2, YTHDC1, SIAH1, SH3RF1, EEIG1, TRMT5, DOCK8, ENTREP2, HS3ST1, LILRA5, BCL2L14, MFAP3L, SLC12A2, CAND2, AMPH, MORC1, PLBD2, ZNF814, DOK7, CD226, SUCO, ACAD9,
MRFAP1, LYZL6, GK, CDCA7L, ZP4

Gene set: hsa-miR-1324
microRNA 1324. microRNAs (miRNAs) are short (20-24 nt) non-coding RNAs that are involved in post-transcriptional regulation of gene expression in multicellular organisms by affecting both the stability and translation of mRNAs. miRNAs are transcribed by RNA polymerase II as part of capped and polyadenylated primary transcripts (pri-miRNAs) that can be either protein-coding or non-coding. The primary transcript is cleaved by the Drosha ribonuclease III enzyme to produce an approximately 70-nt stem-loop precursor miRNA (pre-miRNA), which is further cleaved by the cytoplasmic Dicer ribonuclease to generate the mature miRNA and antisense miRNA star (miRNA*) products. The mature miRNA is incorporated into a RNA-induced silencing complex (RISC), which recognizes target mRNAs through imperfect base pairing with the miRNA and most commonly results in translational inhibition or destabilization of the target mRNA. The RefSeq represents the predicted microRNA stem-loop. [provided by RefSeq, Sep 2009] (NCBI Entrez Gene Database, 100302212)
Link: http://www.targetscan.org/cgi-bin/targetscan/vert_70/targetscan.cgi?mirg=hsa-miR-1324
